Organism: Danio rerio
Source: Alliance of Genome Resources disease annotations
Evidence codes: IEA electronic annotation

Associated genes (3):
- blm (BLM RecQ like helicase): implicated via orthology, IEA based on BLM (Hsa), Blm (Dme), Blm (Mmu), SGS1 (Sce), him-6 (Cel)
- dna2 (DNA replication helicase/nuclease 2): implicated via orthology, IEA based on DNA2 (Sce)
- nsmce2 (NSE2 SUMO ligase component of SMC5/6 complex): implicated via orthology, IEA based on Nsmce2 (Mmu)

Disease: Bloom syndrome
A syndrome characterized by sun sensitivity, short stature, predisposition to the development of cancer and genomic instability.
Identifier: DOID:2717
Synonyms: BLM; BLM-RELATED CONDITION; Bloom's syndrome; Bloom-Torre-Machacek syndrome; BLS; BS
Parent terms: is a autosomal recessive disease; is a DNA Repair-Deficiency Disorders; is a Microcephaly, Growth Restriction, and Increased Sister Chromatid Exchange
